PD091496
Homo sapiens, Probes & Drugs

Targets (4):
- CHRNA3 (cholinergic receptor nicotinic alpha 3 subunit): cellular pActivity 5.5
- CHRNA4 (cholinergic receptor nicotinic alpha 4 subunit): cellular pActivity 4.98
- CHRNB2 (cholinergic receptor nicotinic beta 2 subunit): cellular pActivity 6.5
- CHRNB4 (cholinergic receptor nicotinic beta 4 subunit): cellular pActivity 5.5
